Organism: Saccharomyces cerevisiae S288C
Source: Gene Ontology annotations
Aspect: biological process
Further genes annotated only to more specific terms: 1782
Evidence codes: IEA electronic annotation

Genes annotated directly: involved in, IEA (9):
- DBP3 (RNA-dependent ATPase DBP3)
- TIF1 (translation initiation factor eIF4A)
- DBP5 (ATP-dependent RNA helicase DBP5)
- DBP2 (DEAD-box ATP-dependent RNA helicase DBP2)
- TIF2 (translation initiation factor eIF4A)
- FAL1 (ATP-dependent RNA helicase FAL1)
- PRP28 (mRNA splicing protein PRP28)
- SUV3 (ATP-dependent RNA helicase SUV3)
- SUB2 (ATP-dependent RNA helicase SUB2)

GO term: gene expression
The process in which a gene's sequence is converted into a mature gene product (protein or RNA). This includes the production of an RNA transcript and its processing, as well as translation and maturation for protein-coding genes.
Identifier: GO:0010467
Parent terms: is a macromolecule biosynthetic process
Child terms with annotated genes: RNA-templated transcription (12); DNA-templated transcription (289); RNA processing (646); mRNA export from nucleus (63); protein maturation (272); mitochondrial gene expression (190); protein biosynthetic process (699)
